microRNA set: GUGCAGU
Species: Sus scrofa
Database: miEAA, miRBase Seed family mature

microRNAs (1):
- ssc-miR-143-5p
